Organism: Homo sapiens
Source: GenCC gene-disease validity submissions

Genes (1):
- BMP6 (bone morphogenetic protein 6): supportive (autosomal recessive, Orphanet) PMID:28335084

Disease: symptomatic form of hemochromatosis type 1
Identifier: MONDO:0034028
